microRNA set: Multiple endocrine neoplasia type 1
Species: Homo sapiens
Database: miEAA, MNDR precursor

microRNAs (414):
hsa-mir-501, hsa-mir-25, hsa-mir-214, hsa-mir-642a, hsa-mir-130b, hsa-mir-584, hsa-mir-379, hsa-mir-1249, hsa-mir-10a, hsa-mir-663b, hsa-mir-758, hsa-mir-340, hsa-mir-377, hsa-mir-582, hsa-mir-1245b, hsa-mir-376c, hsa-mir-621, hsa-mir-617, hsa-mir-126, hsa-mir-600, hsa-mir-425, hsa-mir-331, hsa-mir-641, hsa-mir-624, hsa-mir-452,
hsa-mir-518b, hsa-mir-1471, hsa-mir-135b, hsa-mir-204, hsa-mir-1909, hsa-mir-296, hsa-mir-1224, hsa-mir-29a, hsa-mir-409, hsa-mir-935, hsa-mir-28, hsa-mir-517c, hsa-mir-4257, hsa-mir-557, hsa-mir-1234, hsa-let-7b, hsa-mir-1207, hsa-mir-518c, hsa-mir-873, hsa-mir-652, hsa-mir-365a, hsa-mir-338, hsa-let-7i, hsa-mir-451a, hsa-mir-31,
hsa-mir-1299, hsa-mir-216b, hsa-mir-200b, hsa-mir-422a, hsa-mir-602, hsa-mir-195, hsa-mir-20b, hsa-mir-933, hsa-mir-3163, hsa-mir-527, hsa-mir-300, hsa-mir-223, hsa-mir-944, hsa-mir-491, hsa-mir-1245a, hsa-mir-146a, hsa-mir-657, hsa-mir-499b, hsa-mir-611, hsa-mir-610, hsa-mir-449a, hsa-mir-136, hsa-mir-718, hsa-mir-99a, hsa-mir-450b,
hsa-mir-1247, hsa-mir-301a, hsa-mir-27b, hsa-mir-619, hsa-mir-3940, hsa-mir-766, hsa-mir-513b, hsa-mir-591, hsa-mir-221, hsa-mir-202, hsa-mir-708, hsa-mir-654, hsa-mir-523, hsa-mir-518f, hsa-mir-449b, hsa-mir-134, hsa-mir-297, hsa-mir-302c, hsa-mir-3151, hsa-mir-208a, hsa-mir-100, hsa-mir-1256, hsa-mir-140, hsa-mir-637, hsa-mir-1290,
hsa-mir-499a, hsa-mir-374b, hsa-mir-494, hsa-mir-625, hsa-mir-30b, hsa-mir-146b, hsa-mir-627, hsa-mir-200a, hsa-mir-1202, hsa-mir-29c, hsa-mir-372, hsa-mir-298, hsa-mir-544b, hsa-mir-328, hsa-mir-323b, hsa-mir-511, hsa-mir-484, hsa-mir-520g, hsa-mir-548b, hsa-mir-181c, hsa-mir-518e, hsa-mir-210, hsa-mir-885, hsa-mir-629, hsa-mir-615,
hsa-mir-152, hsa-mir-1322, hsa-mir-198, hsa-mir-448, hsa-mir-362, hsa-mir-525, hsa-mir-15a, hsa-mir-485, hsa-mir-21, hsa-mir-3148, hsa-mir-378b, hsa-mir-1180, hsa-mir-622, hsa-mir-378i, hsa-mir-192, hsa-mir-942, hsa-mir-335, hsa-mir-330, hsa-mir-320e, hsa-mir-370, hsa-mir-142, hsa-mir-361, hsa-mir-193a, hsa-mir-1303, hsa-mir-151b,
hsa-mir-19a, hsa-mir-107, hsa-mir-212, hsa-mir-544a, hsa-mir-744, hsa-mir-23a, hsa-mir-596, hsa-mir-605, hsa-mir-520e, hsa-mir-23b, hsa-mir-139, hsa-mir-616, hsa-mir-490, hsa-mir-662, hsa-mir-519b, hsa-mir-182, hsa-mir-1297, hsa-mir-18b, hsa-mir-767, hsa-mir-498, hsa-mir-503, hsa-let-7d, hsa-mir-542, hsa-mir-92b, hsa-mir-647,
hsa-mir-147a, hsa-mir-411, hsa-mir-1236, hsa-mir-455, hsa-mir-1258, hsa-mir-517a, hsa-mir-577, hsa-mir-502, hsa-mir-302d, hsa-mir-589, hsa-mir-504, hsa-mir-630, hsa-mir-215, hsa-mir-145, hsa-mir-33b, hsa-mir-1305, hsa-mir-106a, hsa-mir-519c, hsa-mir-628, hsa-mir-638, hsa-mir-1260a, hsa-mir-217, hsa-mir-520h, hsa-mir-200c, hsa-mir-520d,
hsa-mir-3196, hsa-mir-519d, hsa-mir-143, hsa-mir-378e, hsa-mir-487a, hsa-mir-424, hsa-mir-154, hsa-mir-376b, hsa-mir-1469, hsa-mir-26a-2, hsa-mir-539, hsa-mir-196b, hsa-mir-572, hsa-mir-378g, hsa-mir-500a, hsa-mir-106b, hsa-mir-590, hsa-mir-224, hsa-mir-346, hsa-mir-495, hsa-mir-1181, hsa-mir-483, hsa-mir-636, hsa-mir-488, hsa-mir-367,
hsa-mir-30d, hsa-mir-187, hsa-mir-151a, hsa-mir-2861, hsa-mir-193b, hsa-mir-34b, hsa-mir-545, hsa-mir-601, hsa-mir-642b, hsa-mir-27a, hsa-mir-1266, hsa-mir-199b, hsa-mir-325, hsa-mir-17, hsa-mir-711, hsa-mir-339, hsa-mir-646, hsa-mir-1915, hsa-mir-127, hsa-mir-574, hsa-mir-520c, hsa-mir-505, hsa-mir-575, hsa-mir-15b, hsa-mir-1227,
hsa-mir-532, hsa-mir-520a, hsa-mir-633, hsa-mir-513c, hsa-mir-211, hsa-mir-765, hsa-mir-421, hsa-mir-381, hsa-mir-205, hsa-mir-26b, hsa-mir-323a, hsa-mir-2355, hsa-mir-2110, hsa-mir-150, hsa-mir-433, hsa-mir-519e, hsa-mir-383, hsa-mir-1246, hsa-mir-144, hsa-mir-668, hsa-mir-608, hsa-mir-371a, hsa-mir-507, hsa-mir-595, hsa-mir-635,
hsa-mir-342, hsa-mir-34a, hsa-mir-1287, hsa-let-7c, hsa-mir-429, hsa-mir-375, hsa-mir-345, hsa-mir-598, hsa-mir-99b, hsa-mir-493, hsa-mir-938, hsa-mir-20a, hsa-mir-410, hsa-mir-222, hsa-mir-302f, hsa-mir-337, hsa-mir-431, hsa-mir-302a, hsa-mir-18a, hsa-mir-33a, hsa-mir-148a, hsa-mir-489, hsa-mir-571, hsa-mir-1275, hsa-mir-155,
hsa-mir-593, hsa-mir-133b, hsa-mir-302b, hsa-mir-451b, hsa-mir-487b, hsa-mir-1323, hsa-mir-564, hsa-mir-1179, hsa-let-7e, hsa-mir-373, hsa-mir-552, hsa-mir-500b, hsa-mir-599, hsa-mir-149, hsa-mir-874, hsa-mir-632, hsa-mir-30e, hsa-mir-663a, hsa-mir-125a, hsa-mir-32, hsa-mir-302e, hsa-mir-382, hsa-mir-561, hsa-mir-216a, hsa-mir-181d,
hsa-mir-30a, hsa-mir-320a, hsa-mir-510, hsa-mir-1301, hsa-mir-1183, hsa-mir-384, hsa-mir-520f, hsa-mir-569, hsa-mir-1231, hsa-mir-522, hsa-mir-612, hsa-mir-658, hsa-mir-760, hsa-mir-675, hsa-mir-660, hsa-mir-374a, hsa-mir-524, hsa-mir-603, hsa-mir-93, hsa-mir-423, hsa-mir-1296, hsa-mir-520b, hsa-mir-1229, hsa-mir-1827, hsa-mir-449c,
hsa-mir-147b, hsa-mir-378f, hsa-mir-659, hsa-mir-492, hsa-mir-655, hsa-mir-197, hsa-mir-4306, hsa-mir-96, hsa-mir-648, hsa-mir-185, hsa-mir-592, hsa-mir-26a-1, hsa-mir-190a, hsa-mir-301b, hsa-mir-671, hsa-mir-190b, hsa-mir-1273c, hsa-mir-526b, hsa-mir-497, hsa-mir-1293, hsa-mir-650, hsa-mir-22, hsa-mir-567, hsa-mir-508, hsa-mir-570,
hsa-mir-130a, hsa-mir-1286, hsa-mir-640, hsa-mir-122, hsa-mir-378h, hsa-mir-326, hsa-mir-548c, hsa-mir-1228, hsa-mir-378a, hsa-mir-432, hsa-mir-363, hsa-mir-208b, hsa-mir-583, hsa-mir-369, hsa-let-7g, hsa-mir-551a, hsa-mir-191, hsa-mir-769, hsa-mir-34c, hsa-mir-186, hsa-mir-148b, hsa-mir-141, hsa-mir-378c, hsa-mir-324, hsa-mir-132,
hsa-mir-506, hsa-mir-188, hsa-mir-365b, hsa-mir-10b, hsa-mir-1271, hsa-mir-922, hsa-mir-95, hsa-mir-183, hsa-mir-299, hsa-mir-614, hsa-mir-3186, hsa-mir-661, hsa-mir-454, hsa-mir-98
